POLR2H (Homo sapiens): relations recorded in MSigDB transcription factor motif sets

POLR2H has its expression controlled by ELK1; GABPA; GABPB2; HNF4A; MAX; MTF1; MYC; NF1; NR2F2; NRF1; PITX2; SP1.